Set: icosatetraenoic acid binding
Species: Homo sapiens
Database: Harmonizome dataset GO Molecular Function Annotations 2025
Description: Interacting selectively and non-covalently with icosatetraenoic acid, any straight-chain fatty acid with twenty carbon atoms and four double bonds per molecule. (Gene Ontology, GO_0050543)
Link: http://amigo.geneontology.org/amigo/term/GO:0050543
Set type: molecular function
Association: gene-molecular function associations from curated gene annotations
Measurement: association by literature curation

Genes (7):
S100A9 PPARG S100A8 ALOX5AP TMEM175 STX3 GPR31
